Relations of Homo sapiens SLX1A in curated interaction databases, through Pathway Commons

SLX1A interacts with ANXA1 (IntAct/BioGRID) [PMID 19596235]; ARNT (IntAct/BioGRID) [PMID 28514442, 33961781]; ATG3 (IntAct) [PMID 19596235]; ATG4B (IntAct) [PMID 19596235]; BACH1 (IntAct/BioGRID) [PMID 28514442, 33961781]; CALM1 (BioGRID) [PMID 19596235]; CALM2 (IntAct/BioGRID) [PMID 19596235]; CALM3 (BioGRID) [PMID 19596235]; CDKN2C (IntAct/BioGRID) [PMID 28514442, 33961781]; CUL1 (IntAct/BioGRID) [PMID 19596235]; DDX20 (IntAct/BioGRID) [PMID 19596235]; DUSP10 (BioGRID) [PMID 21988832]; EAPP (IntAct/BioGRID) [PMID 28514442]; EME1 (IntAct/BioGRID) [PMID 19595721, 19596235]; ERCC1 (IntAct/BioGRID) [PMID 19595721, 19596235, 28514442]; ERCC4 (IntAct/BioGRID) [PMID 19595721, 19596235, 19596236]; FAM83D (BioGRID) [PMID 33961781]; FKBP10 (IntAct/BioGRID) [PMID 19596235]; FLYWCH2 (IntAct/BioGRID) [PMID 28514442, 33961781]; FTL (BioGRID) [PMID 33961781]; GABARAP (IntAct) [PMID 19596235]; GEMIN4 (IntAct/BioGRID) [PMID 19596235]; GEMIN6 (IntAct/BioGRID) [PMID 19596235]; GPBP1 (IntAct/BioGRID) [PMID 28514442, 33961781]; GRB2 (BioGRID) [PMID 21988832].
SLX1A interacts with HDAC6 (IntAct/BioGRID) [PMID 28514442]; HMMR (IntAct/BioGRID) [PMID 28514442, 33961781]; HUWE1 (IntAct/BioGRID) [PMID 19596235]; INTS14 (BioGRID) [PMID 33961781]; KRT3 (IntAct) [PMID 19596235]; KRT4 (IntAct) [PMID 19596235]; KRT84 (IntAct) [PMID 19596235]; MAP3K21 (IntAct/BioGRID) [PMID 28514442, 33961781]; MUS81 (IntAct/BioGRID/HPRD) [PMID 19595721, 19596235, 19596236]; MYH11 (IntAct/BioGRID) [PMID 19596235]; NCOA1 (IntAct/BioGRID) [PMID 28514442, 33961781]; PAGR1 (IntAct/BioGRID) [PMID 19596235]; PIPSL (BioGRID) [PMID 33961781]; PLK1 (IntAct/BioGRID) [PMID 19596235, 32707033]; PSMA1 (IntAct/BioGRID) [PMID 19596235]; PSMA2 (IntAct/BioGRID) [PMID 19596235]; PSMA3 (IntAct/BioGRID) [PMID 19596235]; PSMA4 (IntAct/BioGRID) [PMID 19596235]; PSMA5 (IntAct/BioGRID) [PMID 19596235]; PSMA6 (IntAct/BioGRID) [PMID 19596235]; PSMA7 (IntAct/BioGRID) [PMID 19596235]; PSMB1 (IntAct/BioGRID) [PMID 19596235]; PSMB2 (IntAct/BioGRID) [PMID 19596235]; PSMB3 (IntAct/BioGRID) [PMID 19596235]; PSMB5 (IntAct/BioGRID) [PMID 19596235].
SLX1A interacts with PSMD11 (IntAct/BioGRID) [PMID 19596235]; PSMD6 (IntAct/BioGRID) [PMID 19596235]; PSME3 (IntAct/BioGRID) [PMID 19596235]; PSME4 (IntAct/BioGRID) [PMID 28514442, 33961781]; RAN (IntAct/BioGRID) [PMID 19596235]; S100A8 (IntAct/BioGRID) [PMID 19596235]; SLC25A13 (IntAct/BioGRID) [PMID 19596235]; SLIRP (IntAct/BioGRID) [PMID 19596235]; SLX4 (IntAct/BioGRID/HPRD) [PMID 19595721, 19596235, 19596236, 23093618, 24012755, 31495888 and 2 more]; SLX4IP (IntAct/BioGRID) [PMID 19596235]; SMN1 (IntAct/BioGRID) [PMID 19596235]; SMN2 (IntAct/BioGRID) [PMID 19596235]; STRAP (IntAct) [PMID 19596235]; THAP11 (IntAct/BioGRID) [PMID 21988832]; TIMM17B (IntAct/BioGRID) [PMID 19596235]; TOP3A (IntAct/BioGRID) [PMID 28514442, 33961781]; TUBA1B (BioGRID) [PMID 21988832]; UBR4 (IntAct/BioGRID) [PMID 28514442]; UBR7 (IntAct/BioGRID) [PMID 28514442]; UQCC1 (IntAct/BioGRID) [PMID 28514442]; UQCC2 (IntAct/BioGRID) [PMID 28514442]; UQCRC2 (IntAct/BioGRID) [PMID 19596235]; USP4 (IntAct/BioGRID) [PMID 28514442, 33961781].
SLX1A is affected by zinc(2+) (IntAct) [PMID 14681455, 19596236, 34804132].
SLX1A is in a complex with SLX4 (IntAct) [PMID 14681455, 19596236, 34804132].